GO term: heterochromatin
Species: Xenopus tropicalis
Database: Gene Ontology annotations
Description: A compact and highly condensed form of chromatin that is refractory to transcription.
Identifier: GO:0000792
Synonyms: transcriptionally inactive chromatin; transcriptionally silent chromatin
Parent terms: is a chromatin
Child terms with annotated genes: pericentric heterochromatin (6); rDNA heterochromatin (2)
Aspect: cellular component
Evidence codes: IBA biological aspect of ancestor; IEA electronic annotation

Genes annotated directly: located in, IEA (5):
bend3, cbx1, cbx3, cbx5, sall1

Genes annotated directly: is active in, IBA (5):
- ankfy1 (ankyrin repeat and FYVE domain containing 1)
- mecp2 (methyl-CpG binding protein 2)
- mphosph8 (M-phase phosphoprotein 8)
- syngr2 (synaptogyrin 2)
- tasor (transcription activation suppressor)

Further genes annotated to more specific terms (6):
- cenpc (centromere protein C)
- suv39h2 (suppressor of variegation 3-9 homolog 2)
- lrwd1 (leucine-rich repeats and WD repeat domain containing 1)
- baz2a (bromodomain adjacent to zinc finger domain 2A)
- hells (helicase, lymphoid specific)
- sirt1 (sirtuin 1)
